epidermodysplasia verruciformis
Mus musculus, Alliance of Genome Resources disease annotations

A primary immunodeficiency disease that is characterized by increased susceptibility to infection with specific human papillomavirus (HPV) genotypes, usually beta-HPV strains, and to the oncogenic potential of some of them, mainly HPV5 and HPV8. Affected individuals develop disseminated flat wart-like and pityriasis versicolor-like cutaneous lesions in childhood or adolescence. Associated with a high risk of carcinoma and has symptom lesions on the body.

Identifier: DOID:13777
Synonyms: EV; Lewandowsky Lutz disease; Lewandowsky-Lutz syndrome; Lutz-Lewandowsky epidermodysplasia verruciformis
Parent terms: is a autosomal recessive disease; is a skin papilloma; is a primary immunodeficiency disease
Child terms with annotated genes: immunodeficiency 129 (1); immunodeficiency 130 with HPV-related verrucosis (1)
Evidence codes: IEA electronic annotation

Associated genes (3):
- Cib1 (calcium and integrin binding 1): implicated via orthology, IEA based on CIB1 (Hsa)
- Tmc6 (transmembrane channel-like gene family 6): implicated via orthology, IEA based on TMC6 (Hsa)
- Tmc8 (transmembrane channel-like gene family 8): implicated via orthology, IEA based on TMC8 (Hsa)

Further genes annotated to more specific terms (2):
Il7 Rhoh
